# mitochondrial membrane organization

Organism: Bos taurus
Source: Gene Ontology annotations
Aspect: biological process
Evidence codes: IEA electronic annotation

A process that is carried out at the cellular level which results in the assembly, arrangement of constituent parts, or disassembly of a mitochondrial membrane, either of the lipid bilayer surrounding a mitochondrion.

Genes annotated directly (3):
- STARD7 (StAR related lipid transfer domain containing 7): involved in, IEA
- PRELID3B (PRELI domain containing 3B): involved in, IEA
- TIMM50 (translocase of inner mitochondrial membrane 50): involved in, IEA

Further genes annotated to more specific terms (27):
- TIMM13 (translocase of inner mitochondrial membrane 13)
- BCS1L (BCS1 homolog, ubiquinol-cytochrome c reductase complex chaperone)
- MTCH2 (mitochondrial carrier 2)
- LETM1 (leucine zipper and EF-hand containing transmembrane protein 1)
- OXA1L (OXA1L mitochondrial inner membrane protein)
- UQCC3 (ubiquinol-cytochrome c reductase complex assembly factor 3)
- DNAJC11 (DnaJ heat shock protein family (Hsp40) member C11)
- TIMM29 (translocase of inner mitochondrial membrane 29)
- CIBAR1 (CBY1 interacting BAR domain containing 1)
- TIMM10B (translocase of inner mitochondrial membrane 10B)
- MICOS10 (mitochondrial contact site and cristae organizing system subunit 10)
- CHCHD3 (coiled-coil-helix-coiled-coil-helix domain containing 3)
- MIMS1 (mitochondrial inner membrane scaffold 1)
- TIMM8A (translocase of inner mitochondrial membrane 8A)
- MTX1 (metaxin 1)
- IMMT (inner membrane mitochondrial protein)
- TIMM22 (translocase of inner mitochondrial membrane 22)
- APOOL (apolipoprotein O like)
- TIMM10 (translocase of inner mitochondrial membrane 10)
- CHCHD6 (coiled-coil-helix-coiled-coil-helix domain containing 6)
- MAIP1 (matrix AAA peptidase interacting protein 1)
- SAMM50 (SAMM50 sorting and assembly machinery component)
- APOO (apolipoprotein O)
- ROMO1 (reactive oxygen species modulator 1)
- TMEM126A (transmembrane protein 126A)
- TMEM11 (transmembrane protein 11)
- TIMM9 (translocase of inner mitochondrial membrane 9)

Identifier: GO:0007006
Synonyms: mitochondrial membrane organisation
Parent terms: is a mitochondrion organization; is a membrane organization
Child terms with annotated genes: inner mitochondrial membrane organization (25); outer mitochondrial membrane organization (3); protein insertion into mitochondrial membrane (7)
